Organism: Homo sapiens
Source: GeneSigDB
Tissue: Bone Marrow
Study organism: Human
Platform: affy_HuGeneFL
Source paper: PMID 11861292, Table41

Genes (44):
- HNMT (histamine N-methyltransferase)
- LYZ (lysozyme)
- HHEX (hematopoietically expressed homeobox)
- SYK (spleen associated tyrosine kinase)
- CEBPD (CCAAT enhancer binding protein delta)
- CXCL12 (C-X-C motif chemokine ligand 12)
- S100A12 (S100 calcium binding protein A12)
- ELANE (elastase, neutrophil expressed)
- LIPA (lipase A, lysosomal acid type)
- PF4 (platelet factor 4)
- AXL (AXL receptor tyrosine kinase)
- APOC1 (apolipoprotein C1)
- VCAM1 (vascular cell adhesion molecule 1)
- AIF1 (allograft inflammatory factor 1)
- MSX1 (msh homeobox 1)
- DPYSL2 (dihydropyrimidinase like 2)
- LCN2 (lipocalin 2)
- ALDH1A1 (aldehyde dehydrogenase 1 family member A1)
- GP5 (glycoprotein V platelet)
- SMPDL3A (sphingomyelin phosphodiesterase acid like 3A)
- APOE (apolipoprotein E)
- PLA2G7 (phospholipase A2 group VII)
- PYGL (glycogen phosphorylase L)
- PF4V1 (platelet factor 4 variant 1)
- DEFA1B (defensin alpha 1B)
- CD27 (CD27 molecule)
- CTSH (cathepsin H)
- ITGB2 (integrin subunit beta 2)
- WNT10B (Wnt family member 10B)
- IGF2BP3 (insulin like growth factor 2 mRNA binding protein 3)
- LST1 (leukocyte specific transcript 1)
- CD99 (CD99 molecule (Xg blood group))
- S100A9 (S100 calcium binding protein A9)
- TCF7 (transcription factor 7)
- A2M (alpha-2-macroglobulin)
- MRC1 (mannose receptor C-type 1)
- CD72 (CD72 molecule)
- CDK8 (cyclin dependent kinase 8)
- RNASE6 (ribonuclease A family member 6)
- PRKAR2B (protein kinase cAMP-dependent type II regulatory subunit beta)
- ITGA2B (integrin subunit alpha 2b)
- GLDC (glycine decarboxylase)
- COL1A2 (collagen type I alpha 2 chain)
- CD163 (CD163 molecule)

Signature: BoneMarrow_Zhan02_45genes
Table 4. The 50 most significantly down-regulated genes in MM in comparison with normal bone marrow PCs F4-150 Accession numbers listed are GenBank numbers  except those beginning with “HT ” which are provided by the Institute of Genomic Research (TIGR). F4-151 Gene symbol not HUGO approved. ‡ Wilcoxon rank sum test.
